impaired spatial memory extinction
Mus musculus, Mouse Genome Informatics, Mammalian Phenotype annotations of single-gene genotypes

decrease in or deceleration of the process by which a previously acquired spatial memory is lost by learned suppression

Identifier: MP:0021088
Parent terms: is a abnormal spatial memory extinction

Genes whose perturbation gives this phenotype (1):
- Slc6a7 (solute carrier family 6 (neurotransmitter transporter, L-proline), member 7): Slc6a7<tm1Veul>/Slc6a7<tm1Veul> PMID:30177871
